PMC10708062__F10
Homo sapiens, Harmonizome dataset PFOCR Pathway Figure Associations 2024

Analysis of DEGs involved in citrate cycle pathway in roots under osmotic stress (Pathway Figure Optical Character Recognition, )

Study: PMC10708062
Link: https://pfocr.wikipathways.org/figures/PMC10708062__F10.html
Set type: pathway
Association: protein-pathway associations extracted from figures in published literature
Measurement: association by literature curation

Genes (12):
- ACLY (ATP citrate lyase)
- CS (citrate synthase)
- IDH1 (isocitrate dehydrogenase (NADP(+)) 1)
- IDH2 (isocitrate dehydrogenase (NADP(+)) 2)
- MDH1 (malate dehydrogenase 1)
- MDH2 (malate dehydrogenase 2)
- OGDH (oxoglutarate dehydrogenase)
- PC (pyruvate carboxylase)
- PDHB (pyruvate dehydrogenase E1 subunit beta)
- SDHA (succinate dehydrogenase complex flavoprotein subunit A)
- SDHB (succinate dehydrogenase complex iron sulfur subunit B)
- SDHC (succinate dehydrogenase complex subunit C)
